Organism: Xenopus tropicalis
Source: Gene Ontology annotations
Aspect: molecular function
Evidence codes: IBA biological aspect of ancestor

Genes annotated directly (1):
- gna13 (guanine nucleotide binding protein (G protein), alpha 13): enables, IBA

GO term: D5 dopamine receptor binding
Binding to a D5 dopamine receptor.
Identifier: GO:0031752
Synonyms: D1B dopamine receptor binding
Parent terms: is a dopamine receptor binding
